GRHL3 (grainyhead like transcription factor 3) (part 1 of 6)
Homo sapiens, GTRD 20.06

Method: at least one ChIP-seq meta-cluster of the factor in the promoter, -1000 to +100 bp from the transcription start site

Bound genes (15789):
A1BG, A1BG-AS1, A2M-AS1, A2MP1, AAAS, AACS, AADACL4, AADAT, AAGAB, AAK1, AAMDC, AANAT, AAR2, AARD, AARS1, AARS2, AATBC, AATF, ABCA1, ABCA10, ABCA13, ABCA17P, ABCA2, ABCA3, ABCA5,
ABCA7, ABCB4, ABCB6, ABCB8, ABCB9, ABCC10, ABCC11, ABCC3, ABCC4, ABCC8, ABCC9, ABCD3, ABCF1, ABCF2, ABCF3, ABCG1, ABCG2, ABCG4, ABHD1, ABHD10, ABHD11, ABHD12, ABHD12B, ABHD14A, ABHD14A-ACY1,
ABHD14B, ABHD15, ABHD17A, ABHD17B, ABHD17C, ABHD18, ABHD4, ABHD6, ABHD8, ABI3, ABITRAM, ABL1, ABL2, ABLIM2, ABLIM3, ABO, ABR, ABTB1, ABTB3, AC000035.1, AC000067.1, AC001226.1, AC002094.4, AC002310.2, AC002368.1,
AC002456.1, AC002480.4, AC003070.1, AC003102.1, AC003688.2, AC003986.1, AC003991.1, AC004156.1, AC004494.1, AC004528.1, AC004528.2, AC004594.1, AC004597.1, AC004637.1, AC004706.1, AC004771.3, AC004771.4, AC004803.1, AC004839.2, AC004877.1, AC004882.2, AC004917.1, AC004943.1, AC005013.1, AC005224.1,
AC005229.4, AC005262.2, AC005277.1, AC005304.1, AC005306.1, AC005329.2, AC005332.1, AC005332.4, AC005342.1, AC005379.1, AC005486.1, AC005520.3, AC005544.1, AC005562.1, AC005586.2, AC005597.1, AC005606.2, AC005609.2, AC005609.5, AC005618.2, AC005696.1, AC005722.4, AC005746.2, AC005759.1, AC005779.2,
AC005785.1, AC005786.2, AC005856.1, AC005920.1, AC005920.4, AC005954.2, AC006013.1, AC006026.3, AC006058.3, AC006157.1, AC006205.1, AC006262.3, AC006449.6, AC006450.2, AC006483.2, AC006511.4, AC006987.3, AC007029.1, AC007193.1, AC007193.2, AC007250.1, AC007283.1, AC007292.3, AC007326.2, AC007375.3,
AC007378.1, AC007384.1, AC007405.2, AC007405.3, AC007493.2, AC007563.2, AC007637.1, AC007656.2, AC007663.3, AC007686.3, AC007834.1, AC007881.3, AC007922.2, AC008050.1, AC008056.1, AC008060.2, AC008060.4, AC008115.1, AC008403.3, AC008507.2, AC008543.5, AC008569.1, AC008572.1, AC008608.2, AC008622.2,
AC008667.3, AC008667.4, AC008734.2, AC008735.1, AC008735.4, AC008736.2, AC008738.7, AC008741.1, AC008763.1, AC008825.1, AC008897.2, AC008972.1, AC009061.1, AC009065.1, AC009065.5, AC009065.6, AC009065.7, AC009093.2, AC009102.2, AC009118.2, AC009119.2, AC009133.2, AC009133.3, AC009163.7, AC009309.1,
AC009403.2, AC009487.1, AC009487.3, AC009495.3, AC009522.1, AC009560.1, AC009570.1, AC009704.2, AC009716.1, AC009720.1, AC009955.3, AC009955.4, AC009961.1, AC010139.1, AC010319.3, AC010320.4, AC010336.1, AC010336.3, AC010504.1, AC010536.3, AC010542.5, AC010618.2, AC010654.1, AC010729.2, AC010735.2,
AC010761.2, AC010913.1, AC010969.1, AC010969.2, AC010973.2, AC010980.1, AC010997.2, AC010997.3, AC010997.5, AC010998.2, AC011445.2, AC011455.1, AC011461.1, AC011462.3, AC011466.3, AC011474.2, AC011484.1, AC011498.2, AC011510.1, AC011595.2, AC011676.4, AC012150.1, AC012181.1, AC012181.2, AC012186.2,
AC012306.2, AC012313.9, AC012358.3, AC012363.1, AC012442.2, AC012456.2, AC012507.3, AC012531.1, AC012615.1, AC013394.1, AC013437.1, AC013652.2, AC013726.1, AC015712.1, AC015712.4, AC015726.2, AC015795.1, AC015802.4, AC015813.4, AC015849.2, AC015908.2, AC015911.2, AC015912.3, AC015917.2, AC016027.1,
AC016257.1, AC016396.1, AC016396.2, AC016590.1, AC016737.2, AC016907.2, AC017100.1, AC017104.1, AC017116.1, AC018521.4, AC018529.1, AC018552.2, AC018553.1, AC018558.2, AC018638.6, AC018653.3, AC018680.1, AC018685.1, AC018692.3, AC018730.1, AC018731.1, AC018755.1, AC018809.1, AC018926.2, AC018953.1,
AC019118.2, AC019130.1, AC019131.1, AC019193.3, AC019257.2, AC020558.1, AC020765.2, AC020910.2, AC020910.5, AC020928.2, AC020934.2, AC021016.3, AC021087.4, AC021134.1, AC021188.1, AC021549.1, AC021713.1, AC021739.5, AC022007.1, AC022098.2, AC022098.4, AC022113.1, AC022144.1, AC022154.1, AC022167.2,
AC022188.1, AC022364.1, AC022509.3, AC022558.2, AC022613.2, AC022784.3, AC022915.3, AC022916.4, AC023310.4, AC023490.2, AC023790.2, AC023794.5, AC023825.2, AC024267.6, AC024560.1, AC024610.2, AC025262.1, AC025287.2, AC025423.1, AC025580.3, AC025766.1, AC026191.1, AC026202.2, AC026356.1, AC026471.3,
AC026471.5, AC026691.1, AC026770.1, AC026991.1, AC027031.2, AC027243.1, AC027243.2, AC027279.1, AC027288.1, AC027290.1, AC027307.1, AC027307.3, AC027373.1, AC027449.1, AC027601.3, AC027601.4, AC027644.3, AC027682.2, AC027682.5, AC027801.1, AC034102.6, AC034102.7, AC034114.2, AC034206.1, AC039056.2,
AC040170.1, AC040174.1, AC040914.1, AC040934.1, AC040977.1, AC044873.1, AC048341.2, AC051649.1, AC053503.4, AC055811.3, AC061709.2, AC061961.1, AC063976.1, AC063977.6, AC064801.1, AC064834.1, AC064836.2, AC064836.3, AC067750.1, AC067817.1, AC067930.1, AC068205.1, AC068473.5, AC068580.1, AC068724.1,
AC068987.2, AC069148.1, AC069185.1, AC069213.1, AC069285.2, AC073046.1, AC073263.1, AC073263.2, AC073343.2, AC073508.3, AC073842.2, AC073957.1, AC074032.1, AC074050.2, AC074050.4, AC074212.1, AC078802.1, AC078846.1, AC078852.1, AC078880.4, AC078909.1, AC079031.1, AC079174.1, AC079305.3, AC079313.2,
AC079336.4, AC079352.1, AC079447.1, AC079766.1, AC079790.1, AC079834.2, AC079949.1, AC079949.2, AC079988.1, AC080013.5, AC080188.1, AC083841.2, AC083841.3, AC083843.2, AC083880.1, AC084018.1, AC084125.1, AC084125.3, AC084125.4, AC084211.1, AC084809.1, AC084864.1, AC087239.1, AC087301.1, AC087386.1,
AC087623.2, AC087741.1, AC090023.2, AC090358.1, AC090360.1, AC090519.2, AC090607.5, AC090630.1, AC090826.2, AC090844.2, AC090912.1, AC090912.3, AC090983.1, AC091133.3, AC091153.2, AC091212.1, AC091563.1, AC091564.5, AC091588.1, AC091729.2, AC091849.2, AC091951.2, AC091965.1, AC092068.1, AC092068.3,
AC092117.1, AC092118.2, AC092119.3, AC092132.1, AC092447.4, AC092468.1, AC092535.4, AC092546.1, AC092567.1, AC092675.2, AC092720.1, AC092807.3, AC093249.2, AC093459.1, AC093496.1, AC093503.1, AC093677.2, AC093702.1, AC093857.1, AC096536.2, AC096666.1, AC096711.2, AC096736.2, AC097358.2, AC097639.1,
AC097641.2, AC097724.1, AC098614.1, AC098649.1, AC098828.2, AC098850.2, AC098934.4, AC099398.1, AC099524.1, AC099567.1, AC099684.3, AC099786.3, AC099811.5, AC100775.1, AC100778.2, AC100778.3, AC100791.3, AC100793.2, AC100801.1, AC100827.3, AC100835.1, AC100861.2, AC103702.1, AC103724.3, AC104002.3,
AC104123.1, AC104129.1, AC104187.1, AC104472.1, AC104564.2, AC104564.3, AC104662.2, AC104758.2, AC104985.1, AC105137.2, AC105180.1, AC105219.2, AC105343.1, AC105935.1, AC106028.2, AC106028.4, AC106739.1, AC106744.1, AC106782.5, AC106789.1, AC106795.3, AC106820.4, AC106873.1, AC106886.3, AC107021.2,
AC107373.2, AC108002.1, AC108025.1, AC108102.1, AC108134.2, AC108206.1, AC108488.1, AC108673.2, AC108865.1, AC108868.1, AC109349.1, AC109462.2, AC110285.5, AC110769.1, AC112176.1, AC112198.3, AC112220.2, AC112236.2, AC112907.1, AC112907.3, AC113189.1, AC113194.1, AC113398.2, AC114271.1, AC114341.1,
AC114730.1, AC114730.2, AC114803.1, AC114956.3, AC116021.1, AC116036.2, AC116351.2, AC117394.2, AC118553.1, AC118755.2, AC119427.1, AC120024.1, AC120498.10, AC120498.2, AC120498.9, AC121757.1, AC121761.2, AC124067.4, AC124283.3, AC124312.4, AC125494.1, AC125807.2, AC126175.2, AC126177.3, AC126763.1,
AC126773.6, AC127496.2, AC127496.6, AC128709.1, AC130343.2, AC130710.1, AC131212.1, AC132217.1, AC133552.5, AC133919.1, AC134043.2, AC134312.1, AC134349.1, AC134682.1, AC135048.3, AC135050.3, AC135050.5, AC135178.2, AC135782.2, AC136475.3, AC136777.1, AC137579.1, AC137590.2, AC137630.2, AC138207.4,
AC138230.1, AC138466.1, AC138512.1, AC138646.1, AC139149.1, AC139493.2, AC142086.1, AC145207.2, AC145207.7, AC145285.3, AC147067.1, AC148477.2, AC211433.2, AC211476.2, AC233266.2, AC233280.1, AC233701.1, AC239802.1, AC242022.1, AC242426.2, AC242426.3, AC243547.2, AC243585.2, AC243773.1, AC243830.3,
AC244093.3, AC244453.2, AC244517.11, AC244517.4, AC245060.2, AC245164.1, AC254629.1, ACAA1, ACAA2, ACACA, ACACB, ACAD10, ACAD11, ACAD8, ACAD9, ACADL, ACADM, ACADS, ACADSB, ACADVL, ACAN, ACAP1, ACAP2, ACAP3, ACAT1,
ACAT2, ACBD4, ACBD5, ACBD7, ACCS, ACD, ACE, ACER1, ACER2, ACER3, ACHE, ACKR3, ACKR5, ACLY, ACO1, ACO2, ACOT11, ACOT12, ACOT13, ACOT2, ACOT7, ACOT9, ACOX2, ACOX3, ACOXL,
ACP1, ACP2, ACP4, ACP5, ACP6, ACP7, ACRBP, ACSBG1, ACSBG2, ACSF2, ACSF3, ACSL1, ACSL3, ACSL6, ACSM1, ACSM3, ACSS2, ACSS3, ACTA1, ACTB, ACTBP14, ACTG1, ACTG1P14, ACTG1P19, ACTG1P23,
ACTG2, ACTL6A, ACTL6B, ACTN1, ACTN1-DT, ACTN2, ACTN3, ACTN4, ACTR10, ACTR2, ACTR3B, ACTR3C, ACTR5, ACTR6, ACTR8, ACVR1, ACVR1C, ACVR2A, ACVR2B, ACVRL1, ACY1, ACY3, ACYP1, ACYP2, ADA,
ADAD1, ADAD2, ADAD2-AS1, ADAM10, ADAM11, ADAM12, ADAM15, ADAM17, ADAM18, ADAM2, ADAM22, ADAM23, ADAM32, ADAM33, ADAM3A, ADAM8, ADAM9, ADAMTS1, ADAMTS10, ADAMTS12, ADAMTS13, ADAMTS14, ADAMTS15, ADAMTS16, ADAMTS16-DT,
ADAMTS17, ADAMTS18, ADAMTS19, ADAMTS2, ADAMTS3, ADAMTS7, ADAMTS7P1, ADAMTS7P3, ADAMTS9, ADAMTSL1, ADAMTSL3, ADAMTSL4, ADAMTSL4-AS2, ADAMTSL5, ADAP1, ADAP2, ADARB1, ADARB2, ADAT3, ADCK1, ADCK2, ADCK5, ADCY1, ADCY10P1, ADCY2,
ADCY3, ADCY4, ADCY6, ADCY6-DT, ADCY7, ADCY8, ADCY9, ADCYAP1, ADCYAP1R1, ADD1, ADD2, ADD3, ADD3-AS1, ADGRA3, ADGRA3P1, ADGRB1, ADGRB2, ADGRB3, ADGRD1, ADGRD2, ADGRE2, ADGRE3, ADGRF3, ADGRF4, ADGRF5P1,
ADGRG1, ADGRG3, ADGRG4, ADGRG5, ADGRG6, ADGRL1, ADGRL1-AS1, ADGRL3, ADGRL4, ADGRV1, ADH1C, ADH5, ADHFE1, ADI1, ADIPOR2, ADIRF, ADISSP, ADK, ADM, ADM5, ADNP, ADNP-AS1, ADNP2, ADORA1, ADORA2A,
ADORA2B, ADORA3, ADPGK, ADPRM, ADPRS, ADRA1A, ADRA1D, ADRA2B, ADRM1, ADSL, ADSS1, ADSS2, ADTRP, AEBP1, AEBP2, AEN, AF038458.2, AF067845.5, AF106564.1, AF107885.2, AF131215.2, AF186192.3, AF213884.3, AFAP1, AFAP1L1,
AFAP1L2, AFDN, AFF1, AFF3, AFF4, AFF4-DT, AFG1L, AFG2A, AFG2B, AFG3L1P, AFG3L2, AFTPH, AGAP1, AGAP3, AGAP5, AGAP6, AGBL1, AGBL2, AGBL4, AGBL5, AGBL5-AS1, AGFG1, AGK, AGK-DT, AGL,
AGMO, AGO2, AGO3, AGPAT1, AGPAT2, AGPAT3, AGPAT5, AGPS, AGPS-DT, AGR2, AGRN, AGTPBP1, AGTR1, AHCTF1, AHCY, AHCYL2, AHDC1, AHI1, AHI1-DT, AHNAK, AHNAK2, AHRR, AHSA1, AHSA2P, AIDA,
AIF1L, AIFM3, AIG1, AIG1P1, AIMP2, AIRE, AIRIM, AJ239328.1, AJAP1, AJUBA, AK1, AK2, AK3, AK4, AK5, AK6, AK7, AK8, AK9, AKAIN1, AKAP1, AKAP10, AKAP11, AKAP12, AKAP13,
AKAP17A, AKAP19, AKAP2, AKAP5, AKAP7, AKAP8, AKAP8L, AKAP9, AKIRIN1, AKIRIN2, AKNA, AKR1A1, AKR1B1, AKR1C4, AKR1C7P, AKR1D1, AKR1E2, AKR7L, AKT1, AKT1S1, AKT2, AKT3, AKTIP, AL008635.1, AL008718.2,
AL008723.1, AL020996.1, AL020997.2, AL021707.6, AL022313.2, AL022328.1, AL022328.3, AL022341.2, AL023803.3, AL023806.1, AL023881.1, AL031186.1, AL031432.3, AL031587.2, AL031600.3, AL031665.2, AL031709.1, AL031710.2, AL031714.1, AL031848.1, AL031848.2, AL033528.2, AL035250.2, AL035404.2, AL035420.3,
AL035461.2, AL035701.1, AL049552.1, AL049597.2, AL049748.1, AL049780.2, AL049796.1, AL049840.4, AL049870.3, AL049874.3, AL050403.2, AL080276.2, AL080317.1, AL096814.1, AL096869.3, AL109614.1, AL109837.2, AL109945.1, AL117190.2, AL117335.1, AL118522.1, AL121761.1, AL121820.2, AL121890.4, AL121906.1,
AL121910.1, AL121985.1, AL132642.1, AL133255.1, AL133346.1, AL133387.1, AL133396.2, AL133453.1, AL133492.1, AL133499.1, AL135746.1, AL135905.1, AL136099.1, AL136131.3, AL136146.2, AL136172.1, AL136301.1, AL136307.1, AL136309.4, AL136360.2, AL136982.7, AL137026.1, AL137060.3, AL137224.1, AL137779.1,
AL137796.1, AL138762.1, AL138831.1, AL138885.2, AL138995.1, AL139123.1, AL139193.1, AL139246.1, AL139246.4, AL139246.5, AL139286.2, AL139287.1, AL139288.1, AL139412.1, AL139420.2, AL157392.5, AL157413.1, AL157786.1, AL157813.1, AL157888.1, AL157904.1, AL158071.5, AL158152.2, AL158211.3, AL159153.1,
AL160290.1, AL160313.1, AL160411.1, AL161645.1, AL161669.3, AL161729.1, AL161772.1, AL161793.1, AL161937.1, AL162274.1, AL162274.2, AL162311.3, AL162386.2, AL162391.1, AL162412.1, AL162426.1, AL162497.1, AL162713.1, AL353593.1, AL353681.1, AL353771.1, AL353801.3, AL353803.2, AL354811.1, AL354836.1,
AL354892.1, AL354919.1, AL355001.2, AL355306.2, AL355472.2, AL355483.3, AL355490.2, AL355581.1, AL355870.1, AL355990.2, AL356130.2, AL356481.3, AL356489.1, AL356652.1, AL356859.1, AL357033.1, AL357033.3, AL357052.1, AL357078.1, AL357314.1, AL357673.2, AL358472.4, AL358473.1, AL359095.1, AL359182.1,
AL359317.1, AL359397.1, AL359711.2, AL359715.1, AL359764.1, AL359851.1, AL359878.1, AL359915.1, AL365295.1, AL365330.1, AL390294.1, AL390860.1, AL390866.1, AL391069.3, AL391261.2, AL391422.3, AL392046.1, AL441943.1, AL442128.2, AL445237.1, AL445288.1, AL445685.1, AL449423.1, AL450306.1, AL450344.3,
AL450990.1, AL450992.1, AL451007.2, AL451081.1, AL451085.1, AL499627.1, AL500522.1, AL512288.1, AL512310.9, AL512380.2, AL512598.1, AL512604.3, AL512625.2, AL513320.1, AL513327.1, AL589642.2, AL589765.4, AL590235.1, AL590302.1, AL590714.1, AL590787.1, AL591167.1, AL591895.1, AL592166.1, AL592295.4,
AL592464.1, AL592464.2, AL592494.2, AL596094.1, AL603832.1, AL606970.2, AL645608.1, AL645608.2, AL645608.4, AL645608.5, AL645608.7, AL645608.8, AL645924.1, AL669970.2, AL691403.2, AL691432.2, AL691459.1, AL713866.1, AL731555.1, AL731566.2, AL731577.2, AL732437.1, AL807752.3, AL928654.2, ALDH16A1,
ALDH18A1, ALDH1A3, ALDH1B1, ALDH1L1, ALDH1L1-AS1, ALDH1L1-AS2, ALDH1L2, ALDH2, ALDH3A1, ALDH3B1, ALDH3B2, ALDH4A1, ALDH5A1, ALDH6A1, ALDH7A1, ALDH7A1P1, ALDH9A1, ALDOA, ALG1, ALG11, ALG12, ALG1L2, ALG1L9P, ALG2, ALG3,
ALG5, ALG6, ALG9, ALKAL1, ALKAL2, ALKBH2, ALKBH3, ALKBH4, ALKBH5, ALKBH7, ALMS1, ALOX12, ALOX12B, ALOX12P2, ALOX5, ALPL, ALPP, ALS2CL, ALX4, ALYREF, AMBP, AMD1, AMDHD1, AMDHD2, AMER3,
AMFR, AMH, AMIGO1, AMIGO2, AMMECR1L, AMMECR1LP1, AMN, AMN1, AMOTL2, AMPD2, AMPD3, AMPH, AMZ1, AMZ2, AMZ2P1, ANAPC10, ANAPC11, ANAPC13, ANAPC16, ANAPC2, ANAPC4, ANAPC5, ANG, ANGEL1, ANGEL2,
ANGPTL4, ANGPTL6, ANGPTL8, ANHX, ANK1, ANK2, ANK3, ANKAR, ANKDD1A, ANKDD1B, ANKEF1, ANKH, ANKHD1, ANKHD1-DT, ANKHD1-EIF4EBP3, ANKIB1, ANKLE1, ANKLE2, ANKMY1, ANKMY2, ANKRD10, ANKRD11, ANKRD12, ANKRD13A, ANKRD13B,
ANKRD13D, ANKRD16, ANKRD17, ANKRD17-DT, ANKRD18B, ANKRD19P, ANKRD2, ANKRD20A11P, ANKRD20A18P, ANKRD20A5P, ANKRD20A8P, ANKRD23, ANKRD24, ANKRD27, ANKRD28, ANKRD29, ANKRD30A, ANKRD30B, ANKRD30BL, ANKRD31, ANKRD33B, ANKRD33BP1, ANKRD34C-AS1, ANKRD36, ANKRD36B,
ANKRD36BP2, ANKRD36C, ANKRD39, ANKRD40, ANKRD44, ANKRD50, ANKRD52, ANKRD54, ANKRD6, ANKRD60, ANKRD62, ANKRD63, ANKRD66, ANKRD9, ANKS1A, ANKS1B, ANKS3, ANKS6, ANLN, ANO1, ANO10, ANO2, ANO4, ANO6, ANO7,
ANO8, ANO9, ANP32A, ANP32B, ANP32BP1, ANP32E, ANPEP, ANTKMT, ANTXR1, ANTXR2, ANXA11, ANXA2, ANXA2R-AS1, ANXA3, ANXA4, ANXA5, ANXA6, AOC1, AOPEP, AP000233.1, AP000235.1, AP000265.1, AP000282.1, AP000347.2, AP000350.5,
AP000640.1, AP000697.1, AP000721.2, AP000781.1, AP000892.1, AP000894.3, AP000894.4, AP000911.1, AP000936.1, AP001029.1, AP001062.1, AP001062.2, AP001062.3, AP001063.1, AP001107.2, AP001107.4, AP001107.5, AP001107.6, AP001160.2, AP001160.3, AP001178.1, AP001198.2, AP001266.1, AP001266.2, AP001267.1,
AP001269.4, AP001363.2, AP001412.1, AP001432.1, AP001434.1, AP001437.1, AP001453.1, AP001476.1, AP001476.2, AP001619.1, AP001790.1, AP001893.3, AP002433.1, AP002478.2, AP002761.2, AP002770.1, AP002807.1, AP003068.1, AP003068.3, AP003071.3, AP003117.1, AP003119.3, AP003306.2, AP003559.1, AP003680.1,
AP003900.1, AP004550.1, AP004609.3, AP005131.3, AP005264.1, AP005329.3, AP005482.2, AP006545.1, AP006621.1, AP1B1, AP1B1P1, AP1G1, AP1G2, AP1G2-AS1, AP1M1, AP1S3, AP2A1, AP2A2, AP2B1, AP2M1, AP2S1, AP3B2, AP3D1, AP3M1, AP3M2,
AP3S1, AP3S2, AP4B1, AP4E1, AP4M1, AP4S1, AP5B1, AP5M1, AP5S1, AP5Z1, APAF1, APBA1, APBA2, APBA3, APBB1, APBB1IP, APBB2, APBB3, APC, APC2, APCDD1, APCDD1L-DT, APEH, APH1B, API5,
APLP1, APLP2, APMAP, APOB, APOBEC3D, APOL3, APOLD1, APOLTP, APP, APP-DT, APPBP2, APPL1, APPL2, APRT, APTX, AQP12A, AQP3, AQP4, AQP4-AS1, AQP5, AQP6, ARAP1, ARAP2, ARAP3, ARB2A,
ARC, AREG, ARF1, ARF4, ARF5, ARFGAP1, ARFGAP2, ARFGEF1, ARFGEF1-DT, ARFGEF2, ARFRP1, ARGLU1, ARHGAP1, ARHGAP17, ARHGAP20, ARHGAP21, ARHGAP22, ARHGAP23, ARHGAP26, ARHGAP27, ARHGAP27P1-BPTFP1-KPNA2P3, ARHGAP28, ARHGAP29, ARHGAP29-AS1, ARHGAP32,
ARHGAP33, ARHGAP35, ARHGAP4, ARHGAP40, ARHGAP42, ARHGAP42P3, ARHGAP44, ARHGAP45, ARHGAP6, ARHGAP8, ARHGAP9, ARHGDIA, ARHGDIG, ARHGEF1, ARHGEF10, ARHGEF10L, ARHGEF11, ARHGEF12, ARHGEF15, ARHGEF16, ARHGEF17, ARHGEF17-AS1, ARHGEF18, ARHGEF19, ARHGEF2,
ARHGEF2-AS2, ARHGEF25, ARHGEF26-AS1, ARHGEF28, ARHGEF3, ARHGEF33, ARHGEF37, ARHGEF39, ARHGEF4, ARHGEF4-AS1, ARHGEF40, ARHGEF6, ARHGEF7, ARHGEF7-AS2, ARID1A, ARID1B, ARID2, ARID3A, ARID3B, ARID3C, ARID4A, ARID4B, ARID5A, ARIH1, ARIH2,
ARL1, ARL10, ARL16, ARL2, ARL2-SNX15, ARL2BP, ARL3, ARL4C, ARL5A, ARL5AP3, ARL6IP1, ARL6IP4, ARL6IP6, ARL8A, ARL8B, ARL8BP1, ARMC2, ARMC3, ARMC5, ARMC6, ARMC7, ARMC9, ARMH1, ARMH4, ARNT,
ARNT2-DT, ARPC1A, ARPC1B, ARPC2, ARPC3, ARPC4, ARPC4-TTLL3, ARPC5, ARPC5L, ARPIN, ARPIN-AP3S2, ARPP19, ARPP21, ARRB1, ARRB2, ARRDC1, ARRDC1-AS1, ARRDC2, ARRDC3, ARRDC3-AS1, ARSA, ARSD, ARSG, ARSK, ARTN,
ARV1, ARVCF, ARX, AS3MT, ASAH1, ASAH2, ASAH2B, ASAP1, ASAP3, ASB1, ASB13, ASB16-AS1, ASB18, ASB6, ASCC1, ASCC2, ASCC3, ASCL2, ASCL5, ASF1B, ASH1L, ASH2L, ASIC1, ASIC3, ASIC4,
ASL, ASNS, ASPA, ASPG, ASPHD1, ASPHD2, ASPNAT, ASPSCR1, ASS1, ASTN1, ASTN2, ASXL1, ASXL2, ASXL3, ASZ1, ATAD1, ATAD2B, ATAD3A, ATAD3B, ATAD3C, ATCAY, ATE1, ATF1, ATF3, ATF4,
ATF5, ATF6-DT, ATF7IP2, ATG10, ATG101, ATG12, ATG13, ATG14, ATG16L1, ATG16L2, ATG2A, ATG3, ATG4B, ATG4D, ATG5, ATG7, ATG9A, ATG9B, ATIC, ATL2, ATMINP1, ATN1, ATOH1, ATOH8, ATOSA,
ATOSB, ATOX1, ATP10A, ATP10D, ATP11A, ATP11A-AS1, ATP12A, ATP13A1, ATP13A2, ATP13A3, ATP13A4, ATP1A1, ATP1A1-AS1, ATP1A2, ATP1A3, ATP1B1, ATP23, ATP2A1, ATP2A1-AS1, ATP2A2, ATP2A3, ATP2B1, ATP2B1-AS1, ATP2B2, ATP2B4,
ATP2C1, ATP2C2, ATP4A, ATP4B, ATP5F1A, ATP5F1AP3, ATP5F1B, ATP5F1D, ATP5F1E, ATP5ME, ATP5MG, ATP5MJ, ATP5PD, ATP5PF, ATP5PFP4, ATP6AP1, ATP6AP1-DT, ATP6AP2, ATP6V0A4, ATP6V0B, ATP6V0CP3, ATP6V0D1, ATP6V0D1-DT, ATP6V0E1, ATP6V0E2,
ATP6V0E2-AS1, ATP6V1A, ATP6V1B1, ATP6V1B2, ATP6V1C2, ATP6V1E2, ATP6V1G1P2, ATP6V1G2, ATP6V1H, ATP7B, ATP8A2, ATP8B1, ATP8B2, ATP8B3, ATP8B4, ATP9B, ATPAF1, ATPAF2, ATPSCKMT, ATRN, ATRNL1, ATXN1, ATXN1L, ATXN2, ATXN2-AS,
ATXN2L, ATXN7, ATXN7L1, ATXN7L2, ATXN7L3, ATXN8OS, AUH, AUNIP, AUP1, AURKA, AURKAIP1, AURKBP1, AUTS2, AVEN, AVL9, AVP, AVPI1, AVPR1A, AXIN1, AXIN2, AXL, AZGP1, AZIN1, AZU1, B3GALNT1,
B3GALNT2, B3GALT4, B3GALT5, B3GALT5-AS1, B3GALT9, B3GAT2, B3GAT3, B3GNT2, B3GNT3, B3GNT4, B3GNT5, B3GNT7, B4GALNT1, B4GALNT3, B4GALNT4, B4GALT1, B4GALT1-AS1, B4GALT2, B4GALT4, B4GALT5, B4GALT6, B4GALT7, B4GAT1, B4GAT1-DT, B9D1,
BAALC, BABAM1, BABAM2, BACC1, BACE1, BACH2, BAD, BAG1, BAG3, BAG6, BAHCC1, BAIAP2, BAIAP2-DT, BAIAP2L1, BAIAP2L2, BAIAP3, BAMBI, BANF1, BANP, BAP1, BARHL1, BARHL2, BARX1, BARX1-DT, BARX2,
BASP1, BASP1-AS1, BATF3, BAX, BAZ1A-AS1, BAZ2A, BAZ2B, BBC3, BBIP1, BBLN, BBOF1, BBOX1, BBS1, BBS2, BBS7, BBS7-DT, BBS9, BBX, BCAM, BCAN, BCAP29, BCAR1, BCAR1P1, BCAR3, BCAS3,
BCAS4, BCAT1, BCAT2, BCCIP, BCDIN3D, BCKDHA, BCKDHB, BCKDK, BCL11A, BCL11B, BCL2, BCL2L1, BCL2L11, BCL2L13, BCL3, BCL6, BCL6B, BCL7B, BCL9, BCL9L, BCORL1, BCR, BCRP8, BDH1, BDKRB2,
BDNF, BEAN1, BECN1, BECN2, BEGAIN, BEND3, BEND4, BEND6, BEST2, BET1L, BFAR, BFSP1, BFSP2, BGLAP, BHLHA15, BHLHE23, BHLHE40, BHLHE41, BHMT, BHMT2, BICC1, BICD1, BICDL1, BICDL2, BICRA,
BICRA-AS2, BICRAL, BID, BIK, BIN1, BIN2, BIN3, BIRC2, BIRC6, BIVM, BLACE, BLCAP, BLM, BLMH, BLOC1S2, BLOC1S3, BLOC1S4, BLTP1, BLTP2, BLTP3A, BLTP3B-DT, BLVRA, BMAL1, BMAL2, BMERB1,
BMF, BMI1, BMP1, BMP2K, BMP2K-DT, BMP4, BMP6, BMP7, BMP8A, BMP8B, BMPR1B, BMPR2, BMS1, BMS1P17, BNC1, BNC2, BNIP2, BNIP3, BNIP3L, BNIP3P1, BOC, BOD1, BOD1L1, BOLA1, BOLA3,
BOLA3-DT, BOLL, BOP1, BORA, BORCS8, BPHL, BPIFB6, BPTF, BRAF, BRAP, BRAT1, BRCA2, BRD1, BRD3, BRD3OS, BRD4, BRD7P2, BRD7P5, BRD9, BRF1, BRI3, BRI3BP, BRICD5, BRINP1, BRINP2,
BRINP3, BRME1, BRMS1L, BROX, BRPF1, BRPF3, BRSK1, BRSK2, BRWD1, BRWD1P3, BSG, BSN-DT, BSPRY, BTBD1, BTBD10, BTBD19, BTBD2, BTBD3, BTBD6, BTBD7, BTBD8, BTBD9, BTD, BTG1, BTG2-DT,
BTG4, BTNL12P, BTNL9, BTRC, BUB1, BUB3, BUD13, BUD13-DT, BUD23, BUD31, BX072579.2, BX255925.1, BX322559.1, BX323046.1, BX539320.1, BX640514.1, BZW1, BZW2, C10orf105, C10orf143, C10orf53, C10orf88B, C10orf95-AS1, C11orf16, C11orf21,
C11orf58, C11orf68, C11orf87, C11orf91, C11orf96, C12orf42, C12orf56, C12orf76, C13orf46, C14orf119, C14orf180, C14orf39, C14orf93, C15orf61, C16orf86, C16orf95, C16orf95-DT, C17orf100, C17orf113, C17orf58, C17orf67, C17orf75, C18orf32, C18orf54, C18orf63,
C19orf12, C19orf38, C19orf47, C19orf67, C19orf73, C1GALT1, C1orf105, C1orf122, C1orf159, C1orf167, C1orf167-AS1, C1orf174, C1orf198, C1orf21-DT, C1orf216, C1orf35, C1orf50-AS1, C1orf53, C1orf56, C1orf74, C1orf94, C1QBP, C1QL1, C1QL1P1, C1QL3,
C1QTNF1-AS1, C1QTNF12, C1QTNF2, C1QTNF5, C1QTNF6, C1QTNF9, C1QTNF9B, C2, C20orf204, C21orf58, C22orf39, C22orf46P, C2CD2, C2CD3, C2CD4B, C2CD4C, C2CD5, C2orf15, C2orf48, C2orf68, C2orf76, C2orf92, C3, C3orf18, C3orf38,
C3orf52, C3orf62, C3orf70, C3orf80, C3orf85, C4BPB, C4orf36, C5, C5orf24, C5orf47, C5orf63, C6orf120, C6orf136, C6orf141, C6orf47, C6orf62, C7orf25, C8G, C8orf44, C8orf48, C8orf58, C8orf76, C8orf82, C8orf88, C9orf43,
C9orf50, C9orf78, C9orf85, CA10, CA11, CA12, CA14, CA2, CA4, CA5A, CA7, CA8, CA9, CAAP1, CAB39, CAB39L, CABIN1, CABLES1, CABLES2, CABP1-DT, CABP2, CABP4, CABP7-DT, CABYR, CACNA1A,
CACNA1B, CACNA1D, CACNA1E, CACNA1F, CACNA1G, CACNA1H, CACNA1I, CACNA2D1, CACNA2D3, CACNA2D4, CACNB1, CACNB2, CACNB3, CACNB4, CACNG1, CACNG2, CACNG4, CACNG5, CACNG6, CACNG7, CACNG8, CACTIN, CACTIN-AS1, CACUL1, CACYBP,
CACYBPP3, CAD, CADM1, CADM2, CADM3, CADM4, CALB1, CALB2, CALCA, CALCB, CALCOCO1, CALCR, CALHM2, CALHM6, CALM1, CALM2, CALM3, CALN1, CALR, CALU, CALY, CAMK1, CAMK1D, CAMK2A, CAMK2B,
CAMK2D, CAMK2G, CAMK2N1, CAMK2N2, CAMK4, CAMKK1, CAMKK2, CAMKMT, CAMKV, CAMLG, CAMSAP1, CAMSAP2, CAMSAP3, CAMTA1, CAMTA2, CAND1, CAND2, CANT1, CANX, CAP1, CAPG, CAPN1, CAPN1-AS1, CAPN10, CAPN10-DT,
CAPN12, CAPN14, CAPN15, CAPN2, CAPN3, CAPN5, CAPNS1, CAPNS1P1, CAPRIN1, CAPS2, CAPZA1, CAPZA2, CAPZA3, CAPZB, CARD10, CARD11, CARD14, CARD19, CARD9, CARHSP1, CARM1, CARMIL1, CARMIL2, CARNMT1, CARNS1,
CARS1, CARS1-AS1, CARS2, CASC23, CASC3, CASD1, CASKIN1, CASKIN2, CASP2, CASP3, CASP6, CASP7, CASR, CAST, CASTOR1, CASTOR3P, CASZ1, CAT, CATSPER2, CATSPER2P1, CATSPER2P2, CATSPERD, CATSPERE, CATSPERQ, CATSPERT,
CATSPERZ, CAV1, CAVIN3, CBARP, CBFA2T2, CBFA2T3, CBFB, CBL, CBLB, CBLN1, CBLN2, CBLN3, CBR3-AS1, CBX1, CBX2, CBX3, CBX3P2, CBX4, CBX5, CBX6, CBX7, CBX8, CBY1, CC2D1A, CC2D1B,
CC2D2B, CCAR2, CCDC102A, CCDC102B, CCDC106, CCDC107, CCDC110, CCDC112, CCDC117, CCDC12, CCDC122, CCDC124, CCDC125, CCDC126, CCDC127, CCDC13-AS2, CCDC134, CCDC137, CCDC137P1, CCDC138, CCDC142, CCDC144A, CCDC144CP, CCDC144NL, CCDC146,
CCDC146-AS1, CCDC148, CCDC149, CCDC150, CCDC154, CCDC157, CCDC159, CCDC162P, CCDC17, CCDC170, CCDC171, CCDC175, CCDC178, CCDC18, CCDC183, CCDC185, CCDC186, CCDC190, CCDC194, CCDC24, CCDC25, CCDC28B, CCDC3, CCDC38, CCDC40,
CCDC42, CCDC43, CCDC47, CCDC57, CCDC59, CCDC61, CCDC62, CCDC63, CCDC68, CCDC7, CCDC71, CCDC71L, CCDC74BP1, CCDC78, CCDC8, CCDC85C, CCDC87, CCDC88B, CCDC88C, CCDC88C-DT, CCDC9, CCDC91, CCDC92, CCDC92B, CCDC97,
CCER1, CCER2, CCHCR1, CCK, CCKBR, CCL17, CCL28, CCL3, CCL4, CCL5-AS1, CCM2, CCM2L, CCN1, CCN4, CCN5, CCN6, CCNA1, CCNB1, CCND1, CCND2, CCND3, CCND3P1, CCND3P2, CCNDBP1, CCNE1,
CCNE2, CCNF, CCNG2, CCNI, CCNI2, CCNJL, CCNK, CCNL1, CCNL2, CCNO, CCNO-DT, CCNP, CCNT2, CCNY, CCNYL1, CCNYL2, CCNYL6, CCPG1, CCR10, CCS, CCSAP, CCSER1, CCSER2, CCT2, CCT3,
CCT4, CCT5, CCT7, CD101-AS1, CD109-AS1, CD151, CD163, CD164, CD164L2, CD19, CD1E, CD2, CD200, CD22, CD24, CD27, CD27-AS1, CD274, CD276, CD2AP, CD2BP2, CD300LD, CD320, CD36, CD37,
CD38, CD44, CD46P1, CD47, CD55, CD58, CD59, CD6, CD63, CD63-AS1, CD68, CD7, CD70, CD72, CD79A, CD79B, CD81, CD82-AS1, CD83, CD8A, CD8B2, CD9, CD96, CD99, CD99P1,
CDAN1, CDC14A, CDC14B, CDC16, CDC20B, CDC20P1, CDC25A, CDC25B, CDC25C, CDC34, CDC37, CDC40, CDC42, CDC42BPB, CDC42BPG, CDC42EP1, CDC42EP2, CDC42EP3, CDC42EP4, CDC42SE1, CDC42SE2, CDC45, CDC50A, CDC6, CDC73,
CDCA2, CDCA5, CDCA7, CDCA7L, CDCA8, CDH1, CDH11, CDH13-AS2, CDH15, CDH18-AS1, CDH20, CDH22, CDH23, CDH3, CDH4, CDH4-AS1, CDH6, CDH7, CDH8, CDHR1, CDHR2, CDHR3, CDHR5, CDIP1, CDIPT,
CDIPTOSP, CDK10, CDK11A, CDK11B, CDK12, CDK13, CDK14, CDK16, CDK17, CDK18, CDK19, CDK2AP1, CDK2AP2, CDK4, CDK5RAP1, CDK5RAP3, CDK6, CDK6-AS1, CDK8, CDK9, CDKL1, CDKN1A, CDKN1B, CDKN1C, CDKN2A,
CDKN2AIP, CDKN2B, CDKN2B-AS1, CDKN2C, CDKN3, CDNF, CDO1, CDON, CDONP1, CDR2, CDR2-DT, CDRT15P3, CDS1, CDS2, CDSN, CDT1, CDV3, CDX1, CDYL, CDYL-AS1, CDYL2, CEACAM7, CEBPA, CEBPA-DT, CEBPB,
CEBPB-AS1, CEBPG, CELA3B, CELF1, CELF4, CELF5, CELF6, CELSR1, CELSR2, CELSR3, CEMIP, CEMIP2, CEMP1, CENPA, CENPB, CENPBD1P, CENPE, CENPF, CENPH, CENPN, CENPO, CENPP, CENPQ, CENPS, CENPS-CORT,
CENPT, CENPU, CENPV, CENPX, CEP104, CEP112, CEP126, CEP131, CEP135, CEP15, CEP164, CEP170, CEP170B, CEP19, CEP20, CEP250, CEP295, CEP43, CEP55, CEP57L1, CEP68, CEP72, CEP76, CEP78, CEP83,
CEP83-DT, CEP85, CERK, CERKL, CEROX1, CERS1, CERS3, CERS4, CERS5, CES2, CES4A, CETN1, CETP, CFAP100, CFAP119, CFAP144, CFAP161, CFAP184, CFAP206, CFAP20DC, CFAP210, CFAP221, CFAP251, CFAP263, CFAP276
